Gene set: PMC10976794__F2
Species: Homo sapiens
Database: Harmonizome dataset PFOCR Pathway Figure Associations 2024
Description: Schematic overview of the Hippo signaling pathway (Pathway Figure Optical Character Recognition, )
Study: PMC10976794
Link: https://pfocr.wikipathways.org/figures/PMC10976794__F2.html
Set type: pathway
Association: protein-pathway associations extracted from figures in published literature
Measurement: association by literature curation

Genes (17):
ARC, LATS1, LATS2, MOB1A, MOB1B, MST1, SAV1, SFN, STK3, TEAD1, TEAD2, TEAD3, TEAD4, YAP1, YWHAB, YWHAE, YWHAZ
